positive regulation of membrane permeability
Homo sapiens, Gene Ontology annotations

Any process that activates or increases the frequency, rate or extent of the passage or uptake of molecules by a membrane.

Identifier: GO:1905710
Parent terms: is a regulation of membrane permeability
Child terms with annotated genes: positive regulation of mitochondrial membrane permeability (23); positive regulation of lysosomal membrane permeability (1)
Aspect: biological process
Evidence codes: IDA direct assay; IMP mutant phenotype

Genes annotated directly (4):
- DEFA5 (defensin alpha 5): involved in, IMP (happens during defense response to Gram-negative bacterium) PMID:21861459
- JAM3 (junctional adhesion molecule 3): acts upstream of or within, IMP (occurs in endothelial cell of umbilical vein) PMID:31926946
- MIR142 (microRNA 142): acts upstream of, IDA PMID:27277258
- MYLK3 (myosin light chain kinase 3): involved in, IMP (occurs in intestinal epithelial cell; occurs in plasma membrane) PMID:18390750

Further genes annotated to more specific terms (24):
PPIF BOK LRRK2 BLOC1S2 SLC9A1 GSK3A MIR29A ZNF205 STPG1 RHOT2 SIVA1 MIR29C VDAC2 BAK1 SPG7 BNIP3 MIR29B1 RTL10 HIP1R ATF2 GSK3B RHOT1 LAPTM5 BNIP3L
